Organism: Homo sapiens
Source: ChEA3 tissue library, lymphatic
Content: genes co-expressed with the factor in samples of this tissue

Co-expressed genes (300):
HIPK1, AREL1, ZC3HAV1, RBM12, FBXL4, DHX8, KLF12, PRR14L, ADA2, RAB4B-EGLN2, HELZ, PLCXD2, LATS1, ATAD2B, MED12, CLASP1, SOAT1, PDK3, CRKL, SNURF, ZBTB34, GPR174, AAK1, GTPBP1, ZBED6,
RPRD2, SPTY2D1, ZBTB39, SPAST, RP11-648O15.1, CRIPTOP6, CHST11, RASA2, AKAP10, SMARCC2, MAML1, HACD4, MAP2K6, MTNAP1, PIGM, PIK3R5, SPTLC2, GAPVD1, ARNT, EFL1P1, HEATR5B, GIMAP2, ABCC1, ZNF106, RP11-212P7.1,
TOP3A, TRAPPC8, GALK2, CAAP1, ASB18, USP42, MAML2, UBASH3B, UBASH3A, C16orf54, RAPGEF6, ERN1, DNM3, MED20, TCAF1P1, POGK, KLHL2P1, AQR, R3HCC1L, DCK, KAT6A, CBLB, TMEM170B, INVS, CD244,
CBL, FBXO42, ADGRF3, RTKN2, RP11-514O12.4, AC073052.1, UBE4B, OSBPL8, TMEM106A, BORCS5, NCOA2, ZNF81, RBM48, RP11-80H18.3, IL10RB, FAM217B, RP11-175P13.3, JARID2, SLC36A1, BCOR, NHLRC2, GDPD1, GS1-124K5.12, IPCEF1, REC8,
SNX19, ZNF652, NUDT16L2P, EEF1A1P5, CERK, IRAK1BP1, PIK3CD, PIKFYVE, AC004980.7, CYP4F22, EXD1, PLEKHB2, EPG5, KIF3A, CDY15P, LNX2, SMYD4, ZSCAN22, SBNO1, SLA, ASB1, SPN, CDY1B, ZNF518B, DCP2,
RPS6KA3, ST8SIA4, CTC1, TMEM170A, TRAF6, PHF21A, ASTE1, IGHV1OR16-2, AGTPBP1, CRACR2A, RAD54L2, WDR37, SLC25A40, YPEL1, LCP2, STK10, PAK2, ERAP1, SCML4, LEPROTL1, ARID4B, HIPK2, CELF2, RIPK3, EMSY,
SLFN12L, NLRP6, NLRC3, AGBL3, IQGAP2, ZNF792, MADD, ITGA4, DPYD, RP4-635A23.4, AVL9, LMBRD2, PMS2P7, TMIGD2, KDM5A, BAZ2A, NR2C2, RP11-548H18.2, ZNF782, PI4KA, RGPD8, AC069368.3, GNRHR2, RNF125, MIEF1,
H2BC19P, TRIM68, KIAA0513, POGLUT1, DCAF1, CCNJ, RP11-705C15.2, PTPN4, REM2, MR1, C1orf52, TSPY11P, ATP10A, SPP2, WDSUB1, KLF13, NOA1, PRSS27, PCDH9, FPR2, CRLF3, SETP5, TRIM51G, ZNF624, LMTK2,
MTF1, CBX5, RACK1, KBTBD7, RAB8B, NEK1, KIAA0825, TIMM22, FAM169A, XPO5, INIP, RAB37, INPP4A, DCAF7, C2orf42, HDAC4, TMEM207, ARID2, SCD5, LPAL2, CACNB1, AC007040.11, EEF1DP3, ADAMTS20, GPATCH8,
FYTTD1, FKBP4P8, LRFN1, SCAPER, SCYL3, ADCY7, OR4M2, TRGV10, RASSF5, NOL4L, RIMOC1, TMEM71, TSPYL4, EFCAB3, KDM4C, DSTYK, XRRA1, LYSMD3, DOCK2, RP11-216N14.7, SYP, MGAT4A, ZNF646, RNF24, MIGA1,
BRWD3, TMEM107, CASP14, RNF168, WDR20, TBC1D22B, ZNF286A, MAPK14, ADAM3A, ZNF14, BRD7P4, OR7D2, PCNX1, ZNF770, ACP2, UNC5C, GNPTAB, DENND1B, KAT7, CDKL1, CCDC162P, TMEM169, RASGEF1B, CEP78, UBXN2B,
KANSL1, RP11-526A4.1, CD200R1, RP1-76C18.1, DDI2, DNM1P47, RPL36AP48, ARHGAP15, RETREG3, PROSER1, CTAGE15, XXBAC-BPG248L24.12, RBL2, EMBP1, RGL4, MEGF10, MOAP1, SH3GL1P1, ABCA2, MYCBPAP, FSD1, CEP76, N4BP2, KIF16B, SUSD6

Transcription factor: ZBED4 (zinc finger BED-type containing 4)
